MP:0002933 joint inflammation
Mus musculus, Enrichr library MGI Mammalian Phenotype 2017

Set type: genes associated with a phenotype

Genes (11):
- Tacr1 (tachykinin receptor 1)
- Enpp1 (ectonucleotide pyrophosphatase/phosphodiesterase 1)
- Sharpin (SHANK-associated RH domain interacting protein)
- Nlrp3 (NLR family, pyrin domain containing 3)
- Mmp9 (matrix metallopeptidase 9)
- Neil1 (nei endonuclease VIII-like 1 (E. coli))
- C1qtnf3 (C1q and tumor necrosis factor related protein 3)
- Mefv (Mediterranean fever)
- Sh3bp2 (SH3-domain binding protein 2)
- Pecam1 (platelet/endothelial cell adhesion molecule 1)
- Mmp3 (matrix metallopeptidase 3)
